# malate transmembrane transporter activity

Organism: Danio rerio
Source: Gene Ontology annotations
Aspect: molecular function
Evidence codes: IBA biological aspect of ancestor

Enables the transfer of malate from one side of a membrane to the other. Malate is a chiral hydroxydicarboxylic acid, hydroxybutanedioic acid. The (+) enantiomer is an important intermediate in metabolism as a component of both the TCA cycle and the glyoxylate cycle.

Genes annotated directly (1):
- slc25a10a (solute carrier family 25 member 10a): enables, IBA

Identifier: GO:0015140
Parent terms: is a C4-dicarboxylate transmembrane transporter activity
